ZNF573 (zinc finger protein 573)
Homo sapiens, ChEA3 tissue library, lung

Content: genes co-expressed with the factor in samples of this tissue

Co-expressed genes (300):
ARID4A, FLT3LG, AC093642.5, ZNF791, LINS1, RFFL, AF111168.1, ATF7IP2, CTRC, RP11-90H3.1, ZDHHC4, CRLF3, NUDT17, SMIM31, FBXO25, FNBP1P1, RP11-341N2.5, PPATP1, RPL31P12, CSNK1G1, CTD-2651B20.5, RPL34P31, DIS3L2, BBIP1, MCM8,
RP11-157L3.11, FBXO16, ZNF708, PRDM7, NELFA, CYP20A1, CEP68, IGHVII-28-2, ARHGAP15, ZNF154, RO60, TRPM1, THAP6, APOBEC3F, ZNF682, AC026248.1, RPL10P5, STK4, ELMOD1, FRG1HP, GDPD1, PSMB9, IKZF3, SCAPER, DBR1,
RP5-859M6.1, CHST12, SLFN12L, RP3-472M2.2, CXorf38, SYNRG, ZNF124, INO80D, TFAP4, VWA5B1, ZSCAN22, RESF1, RP11-1277A3.2, RP11-16E23.4, PIPOX, ANKRD44, TYW5, CTD-2017C7.3, ANKRD13C, CWF19L1, AL513412.1, SYCE1L, ANKRD36B, FAM204BP, THEMIS,
MCPH1, CHMP4A, PTPN2, UNC45B, CTB-167G5.6, HPS1, HIBCH, CLEC2D, TRAF5, TIRAP, PPP2R2B, SPECC1L-ADORA2A, KIAA0825, ENY2, ANKRD12, ATAD2B, ZNF90, GPR22, PTPN4, WDR89, AC002543.2, MRLN, STX17, SLF1, CENPC,
RP11-1016B18.1, MDS2, CD58, USP42, TRHDE, PARP8, MTERF1, ZCCHC10, ZNF799, ANTXRLP1, SLC71A3P, ACBD6, PYHIN1, STK17B, ZNF566, LYG2, SRGAP3, MGMT, ZNF420, ATF7IP, C1orf56, COQ6, POGLUT1, RAPGEF6, CD2,
ZMYM5, ZNF20, RPL5P18, KRT18P31, ZNF564, DNAJB14, CCDC66, ZNF718, KLRD1, RP1-283E3.4, ADPRS, SLC25A53, HMBOX1, MAP1LC3C, ZNF141, RP4-583P15.14, ARSG, ZNF624, IDI2, PIGBOS1, FAM86B3P, MOCS3, PTPN7, SP100, ZNF267,
NVL, SLC25A32, MDM4, ZNF484, GCC2, PAG1, FLJ42102, RP11-504P24.3, ZCCHC7, DENND1B, ZNF80, KLRG1, TMEM229B, SIRT5, ZNF738, CYP4F8, ERVK3-1, RRN3P2, LINC00674, CBLB, ZNF441, MRPL46, SCML4, POLR2J2, RNF125,
SRFBP1, ADAT1, RP11-43F13.1, SERGEF, ZNF14, CXCR3, WI2-2334D6.1, SP140, AL136097.1, KIF27, POLK, SAMD3, FAM227B, CD3G, PIGK, CD8A, KLRC4-KLRK1, NAALADL2, ZNF567, RAP1GDS1, RP11-271C24.3, RP11-244H3.4, LCK, GPR174, RFX4,
TMEM209, ZNF705EP, PTPRC, CREB1, SEPTIN1, ZNF571, TRAC, COA1, ARMC8, A1BG, ZNF430, LY9, ZNF549, ZNF814, PTMAP4, ERCC6L2, ANKRD36, KLHL28, RPL5P28, CWF19L2, LAX1, MOV10L1, CCDC77, FCMR, NLRC3,
SMIM8, SYNJ2BP-COX16, CD84, HMGN2P35, ZNF292, BCLAF1P1, CAMK4, MS4A10, INPP4B, ARL17B, ORC5, PMS1, GALNT17, APOBEC3G, RP11-280O24.3, PSTPIP1, PEX3, PRKCQ, RP11-759F5.1, CD96, PZP2P, SASH3, DNAJC17, GAB3, CCL28,
ABCD2, SP4, TANGO6, FCRL3, GUSBP1, TMEM138, GPR155, CHURC1, MITD1, UBE2CP4, AP4B1, MPV17, SLC25A14P1, KLRK1, STXBP4, ZNF800, CH17-472G23.2, POLR1H, AK9, ZFP82, DMAC2L, CASP8AP2, SIDT1, SH2D1A, ZNF136,
ERCC8, TIGIT, PRPS1L1, DENND2D, OXNAD1, TRAF3IP3, STAT4, ZNF644, ZNF540, RP11-705C15.2, CD3E, ESCO1, PARP11, ZNF16, FKTN, AP000304.12, PIK3C3, APOBEC3C, JTBP1, AL078584.1, PSMC1P8, PATL2, NIP7P2, RP11-75L1.2, RP11-192C21.3
